# 1-acylglycerophosphoserine O-acyltransferase activity

Organism: Gallus gallus
Source: Gene Ontology annotations
Aspect: molecular function
Evidence codes: IEA electronic annotation; ISS sequence or structural similarity

Catalysis of the reaction:a 1-acyl-sn-glycero-3-phospho-L-serine + an acyl-CoA = a 1,2-diacyl-sn-glycero-3-phospho-L-serine + CoA.

Genes annotated directly (2):
- LPCAT3 (lysophosphatidylcholine acyltransferase 3): enables, IEA
- MBOAT2 (membrane bound O-acyltransferase domain containing 2): enables, ISS; IEA

Identifier: GO:0106263
Parent terms: is a acyltransferase activity, transferring groups other than amino-acyl groups
